Organism: Mus musculus
Source: Gene Ontology annotations
Aspect: molecular function
Evidence codes: IEA electronic annotation; ISO sequence orthology; ISS sequence or structural similarity

Genes annotated directly (1):
- Ep300 (E1A binding protein p300): enables, ISS; IEA; ISO

GO term: histone H1K75 acetyltransferase activity
Catalysis of the reaction: acetyl-CoA + histone H1 L-lysine (position 75) = CoA + histone H1 N6-acetyl-L-lysine (position 75).
Identifier: GO:0160263
Parent terms: is a histone H1 acetyltransferase activity
